# neurotransmitter biosynthetic process

Organism: Homo sapiens
Source: Harmonizome dataset GO Biological Process Annotations 2015
Set type: biological process

The chemical reactions and pathways resulting in the formation of any of a group of substances that are released on excitation from the axon terminal of a presynaptic neuron of the central or peripheral nervous system and travel across the synaptic cleft to either excite or inhibit the target cell. (Gene Ontology, GO_0042136)

Genes (17):
- ACHE (acetylcholinesterase (Yt blood group))
- ALDH2 (aldehyde dehydrogenase 2 family member)
- ALDH9A1 (aldehyde dehydrogenase 9 family member A1)
- CHAT (choline O-acetyltransferase)
- COMT (catechol-O-methyltransferase)
- DAGLA (diacylglycerol lipase alpha)
- DAGLB (diacylglycerol lipase beta)
- GAD1 (glutamate decarboxylase 1)
- GAD2 (glutamate decarboxylase 2)
- MAOA (monoamine oxidase A)
- NOS1 (nitric oxide synthase 1)
- PAH (phenylalanine hydroxylase)
- SLC22A2 (solute carrier family 22 member 2)
- SLC44A4 (solute carrier family 44 member 4)
- SLC5A7 (solute carrier family 5 member 7)
- SLC6A3 (solute carrier family 6 member 3)
- TH (tyrosine hydroxylase)

Link: http://amigo.geneontology.org/amigo/term/GO:0042136
